Anterhynchium flavomarginatum micado: curated Gene Ontology annotations
Source: UniProt-GOA
Evidence codes: EXP inferred from experiment

extracellular region (cellular component, GO:0005576)
- P0C022 (Eumenine mastoparan-AF): located in, EXP PMID:11006592; located in, EXP PMID:10775751
